Methyl Methanesulfonate
Homo sapiens, Harmonizome dataset CTD Gene-Chemical Interactions

A methanesulfonate ester resulting from the formal condensation of methanesulfonic acid with methanol. (Chemical Entities of Biological Interest Ontology, CHEBI_25255)

Link: http://ctdbase.org/detail.go?type=chem&acc=D008741
Set type: chemical
Association: gene-chemical associations by manual literature curation
Measurement: association by literature curation

Genes (23):
CASP3, APEX1, GEN1, ZNF350, HMOX1, NFE2L2, BCL2, JUN, MGMT, TRIM28, CASP9, MDM2, HBB, MPG, DNMT1, PARP1, TBPL1, APAF1, HBA2, HBA1, PPM1D, ORM2, TP53
